Organism: Xenopus laevis
Source: Gene Ontology annotations
Aspect: molecular function
Evidence codes: IEA electronic annotation; ISS sequence or structural similarity

Genes annotated directly (2):
- abhd6.L (abhydrolase domain containing 6 L homeolog): enables, IEA; ISS
- abhd6.S (abhydrolase domain containing 6 S homeolog): enables, IEA; ISS

Genes annotated directly: enables, IEA (6):
abhd12.L, abhd2.S, mgll.L, lipe.L, abhd12.S, lipe.S

GO term: monoacylglycerol lipase activity
Catalysis of the reaction: a monoacylglycerol + H2O = a fatty acid + glycerol + H+.
Identifier: GO:0047372
Parent terms: is a lipase activity; is a carboxylic ester hydrolase activity
